Organism: Homo sapiens
Source: MSigDB 2026.2.Hs, Human Phenotype Ontology

Members (9):
- B3GALT6 (beta-1,3-galactosyltransferase 6)
- BPNT2 (3'(2'), 5'-bisphosphate nucleotidase 2)
- CHD7 (chromodomain helicase DNA binding protein 7)
- DCHS1 (dachsous cadherin-related 1)
- DONSON (DNA replication fork stabilization factor DONSON)
- GLI3 (GLI family zinc finger 3)
- HNRNPH1 (heterogeneous nuclear ribonucleoprotein H1)
- KIF22 (kinesin family member 22)
- XYLT1 (xylosyltransferase 1)

Set: HP_RADIAL_HEAD_SUBLUXATION
Radial head subluxation. Partial dislocation of the head of the radius. [https://orcid.org/0000-0002-0736-9199]
Exact source: HP:0003048
